Organism: Homo sapiens
Source: Enrichr library Elsevier Pathway Collection
Set type: genes taking part in a curated pathway
Resource: http://www.transgene.ru/disease-pathways/

Genes (15):
MMP9 JAK2 IL4R IL13RA1 STAT6 CDH1 JAK1 VIM TJP1 IL13RA2 CDH2 TYK2 IL13 FN1 ZEB1

Set: IL13/STAT6/ZEB1 Signalling Promotes Cancer Metastatic Progression
